Organism: Homo sapiens
Source: miEAA, NPInter precursor

microRNAs (3):
- hsa-mir-210
- hsa-mir-320a
- hsa-mir-411

microRNA set: C1orf63
